PEA1
Homo sapiens, Enrichr library DepMap CRISPR GeneDependency CellLines 2023

Set type: genes whose CRISPR knockout reduces the fitness of a cancer cell line
Resource: https://depmap.org/

Genes (344):
ABCA4 ABR ACD ACTR1B AHCYL1 AHR AIFM1 AKR1B15 AKR7A3 ALG5 ALG6 ALG8 ALX3 AMDHD1 ANKFY1 ANKRD11 ANP32E AP3B1 APC AQP10 ARF1 ARHGEF5 ARNT ATAD2 ATP23
ATP2B4 ATP5ME ATP5MG AVP B3GAT3 BAP1 BCAP31 BEGAIN BRI3 BRK1 BTAF1 BTBD6 C16orf86 C17orf58 C1orf122 C1QBP C9orf78 CA5A CARD10 CBFB CBLL1 CCDC137 CCDC22 CCDC6 CCND3
CDC25B CDH2 CDH6 CEP131 CERS2 CFAP57 CHD1 CIT CLDN19 CLDN6 CMIP COX6B1 COX6C CPAMD8 CPNE5 CRK CRYGD CSH2 CTNNA1 CTNND1 CYP27B1 CYP2A13 DLG5 DOLK DOLPP1
DPH1 DPM1 DPM2 DRAP1 DRG1 DROSHA DTD1 DUXA DYNLT4 EAF1 EEF1D EFR3A EGLN1 EIF3K EIF4E2 ELMO2 ELOVL1 EMC1 ENSA EPOP EXOC8 FADD FAM135B FERMT2 FLII
FOXL2 FOXM1 FOXO3 FRG2C GABARAP GATAD2A GATD3 GGCX GLRX5 GNA13 GOLGA6B GOLGA8M GP1BB GPAA1 GPR132 H1-2 H2AC25 H2BC26 HAPLN2 HAPLN4 HDHD5 HECTD1 HEMK2 HGH1 HMGN1
HNF1B HNRNPR HSBP1 HSD3B1 HSF1 HSPA6 IDH3A ILK IMMT INS IP6K3 ISCA1 ITGAV ITGB3 ITM2B KCNA10 KCTD10 KIFBP KLC4 KLF6 KLF7 KLHDC8A KMT2D KRT33A LCE3A
LEMD2 LIAS LLPH LRFN1 LRRC37A3 LRRC37B LSM14A LST1 LTB4R MANF MAP10 MAP1LC3B MARCHF6 MAST2 MBTD1 MCIDAS METTL17 MICOS10 MICOS13 MIOS MIX23 MMGT1 MOK MRPL2 MRPL24
MRPL50 MRPL58 MRPS7 MSL1 MT1G MYBPHL MZT2A NCKAP1 NCOA6 NDUFA5 NDUFA8 NDUFB6 NFE2L3 NFKBIE NFRKB NME2 NPB NR2C2AP NRDC NXT1 OAS3 OLFML3 OR1E2 OR4C46 OR4N2
OST4 OVGP1 PACS1 PARD3 PARD6B PAX8 PCNX3 PCSK9 PDCL PDE12 PDS5A PGBDF PIGS PLEKHM1 POLR1G POT1 PPL PPP1R13L PPP1R35 PRKCI PRRC2A PRRC2C PRX PSMG1 PTK2
RAB10 RAB21 RABIF RAD54L RANBP1 RAPGEF1 RASA4 RBSN RELA RGP1 RGS3 RHOA RHPN1 RIC8A RICTOR RNASEH2A RNASEH2C RNF123 RNF168 RRAGA RSPH9 SAMD4B SCARF1 SCG5 SCYL1
SEPHS2 SERF2 SIMC1 SIRT7 SLC25A10 SLC25A5 SLC35A2 SLC3A2 SLC44A3 SLC7A1 SLFNL1 SNAP29 SOCS3 SOWAHC SPAG5 SPMIP6 SPTSSA SRRD ST3GAL1 STARD3 STK11 STN1 SUZ12 SYNGR2 TAF13
TAF1D TAFAZZIN TCFL5 TEKT2 TEN1 TGFBRAP1 TIMM17A TIMM8A TIPE2 TM2D1 TMEM127 TMEM167A TMEM216 TMOD4 TP53BP2 TRAM1L1 TRAPPC2L TRAPPC9 TRIB1 TRIM43 TRIM61 TSC22D2 TSLIG3B TXNDC9 UBA5
UBE2H UBE2S UBE3D UCHL5 UFL1 UFM1 UGP2 UMPS UNC50 UQCC3 UQCR11 USE1 USP18 VCL VMA21 VMO1 VOPP1 VPS29 VPS35L VPS45 VPS52 VPS53 VPS54 VTI1B WASHC3
WDR83OS WHAMM WIPF2 XRCC2 XYLT2 YPEL1 ZC3H13 ZC3H3 ZC3HAV1 ZDHHC11 ZFAND5 ZFHX4 ZFP36L1 ZFP69 ZMYND8 ZNF425 ZNF658 ZNF687 ZRANB2
